Abnormal vertebral bodies
Homo sapiens, Enrichr library DisGeNET

Set type: genes associated with a disease
Resource: https://www.disgenet.org

Genes (19):
ACVR1 COLEC11 CTSA CTSK FANCB HIBCH HOXD13 IDUA KDM1A KDM6A KMT2D MBTPS2 NOG PPP1R15B PTEN RECQL4 TBX5 TBXT ZIC3
